Organism: Homo sapiens
Source: Harmonizome dataset DisGeNET Gene-Phenotype Associations
Set type: phenotype
Association: gene-phenotype associations curated from genetic association studies
Measurement: genetic association by data aggregation from genome-wide association and other genetic association studies

Genes (54):
- ADNP (activity dependent neuroprotector homeobox)
- AGPAT2 (1-acylglycerol-3-phosphate O-acyltransferase 2)
- AGRP (agouti related neuropeptide)
- AUTS2 (activator of transcription and developmental regulator AUTS2)
- BDNF (brain derived neurotrophic factor)
- BRAF (B-Raf proto-oncogene, serine/threonine kinase)
- BSCL2 (BSCL2 lipid droplet biogenesis associated, seipin)
- CTNNB1 (catenin beta 1)
- GABRD (gamma-aminobutyric acid type A receptor subunit delta)
- GNAS (GNAS complex locus)
- GPR101 (G protein-coupled receptor 101)
- GRN (granulin precursor)
- HCRT (hypocretin neuropeptide precursor)
- HERC2 (HECT and RLD domain containing E3 ubiquitin protein ligase 2)
- HGSNAT (heparan-alpha-glucosaminide N-acetyltransferase)
- HNF1A (HNF1 homeobox A)
- HTR2A (5-hydroxytryptamine receptor 2A)
- IGF1 (insulin like growth factor 1)
- IGF1R (insulin like growth factor 1 receptor)
- IL6 (interleukin 6)
- IRF2BPL (interferon regulatory factor 2 binding protein like)
- ITPR3 (inositol 1,4,5-trisphosphate receptor type 3)
- KCNAB2 (potassium voltage-gated channel subfamily A regulatory beta subunit 2)
- LEP (leptin)
- LEPR (leptin receptor)
- MAGEL2 (MAGE family member L2)
- MAN1B1 (mannosidase alpha class 1B member 1)
- MAPT (microtubule associated protein tau)
- MBD5 (methyl-CpG binding domain protein 5)
- MC4R (melanocortin 4 receptor)
- MEN1 (menin 1)
- MKRN3 (makorin ring finger protein 3)
- NDN (necdin, MAGE family member)
- NPAP1 (nuclear pore associated protein 1)
- NTRK2 (neurotrophic receptor tyrosine kinase 2)
- OPRD1 (opioid receptor delta 1)
- OPRK1 (opioid receptor kappa 1)
- OPRL1 (opioid related nociceptin receptor 1)
- OPRM1 (opioid receptor mu 1)
- PCSK1 (proprotein convertase subtilisin/kexin type 1)
- PENK (proenkephalin)
- POMC (proopiomelanocortin)
- PRDM16 (PR/SET domain 16)
- PREPL (prolyl endopeptidase like)
- PSEN1 (presenilin 1)
- PTPN22 (protein tyrosine phosphatase non-receptor type 22)
- RERE (arginine-glutamic acid dipeptide repeats)
- SETD2 (SET domain containing 2, histone lysine methyltransferase)
- SH2B1 (SH2B adaptor protein 1)
- SIM1 (SIM bHLH transcription factor 1)
- SKI (SKI proto-oncogene)
- SLC3A1 (solute carrier family 3 member 1)
- SLC5A2 (solute carrier family 5 member 2)
- SNRPN (small nuclear ribonucleoprotein polypeptide N)

Gene set: Hyperphagia
Link: https://www.disgenet.org/browser/0/1/0/C0020505
